Organism: Homo sapiens
Source: miEAA, miRPathDB Reactome mature

microRNAs (9):
hsa-miR-126-3p, hsa-miR-146a-3p, hsa-miR-194-5p, hsa-miR-221-3p, hsa-miR-223-3p, hsa-miR-23b-3p, hsa-miR-29b-1-5p, hsa-miR-4766-5p, hsa-miR-6822-3p

microRNA set: Interleukin-7 signaling
